Organism: Mus musculus
Source: Alliance of Genome Resources curated wild-type expression
Aspect: anatomical structure

Genes expressed here (1):
- Prickle1 (prickle planar cell polarity protein 1): (TS22, knock-in reporter) PMID:33141892

Further genes annotated to more specific terms (86):
Serpinb5, Acta2, Runx2, Pip, Krt19, Otx1, Cblc, Krt5, Apex1, Pde11a, Cxcl10, Asns, Hgf, Adgra3, Uqcrh, Nxpe2, Runx1, Mapk3, Ccdc3, Ctnna1, Dsg2, Nbl1, Cnn1, Kif13a, BC006965,
Arl8b, Firre, Grb7, Pard3, Slc12a2, Spry4, Eda, F11r, Tmem14c, Prxl2a, Exo1, Bhlha15, Tjp1, Tpd52, Akt1, Pax6, Igsf9, Cdh1, Runx3, Barx2, Fras1, Aqp5, Trp63, Wdpcp, Mir205,
Fat2, Serpinb6b, Ppil1, Fn1, Has3, Krt17, Adamts18, Kpna1, Gdf5, Adam10, Bmp7, Tgfb1, Dsp, Rab38, Pdgfa, Epcam, Lrrtm1, Trim2, Egf, Dlx1, Abr, Mki67, Barx1, Ltf, Phlda1,
Rab27b, Zfp219, Ctnnb1, Fgf10, Edar, Mapk1, Tor1aip2, Mia, Fgf7, Erbb2, Large2

Structure: lacrimal apparatus
Identifier: EMAPA:35462
Parent terms: part of face
Child terms with annotated genes: lacrimal drainage system (52); lacrimal gland (41); lacrimal canaliculus (2)
